nephron tubule morphogenesis
Xenopus tropicalis, Gene Ontology annotations

The process in which the anatomical structures of a nephron tubule are generated and organized. A nephron tubule is an epithelial tube that is part of the nephron, the functional part of the kidney.

Identifier: GO:0072078
Parent terms: is a renal tubule morphogenesis; is a nephron epithelium morphogenesis; part of nephron tubule development
Child terms with annotated genes: pronephric nephron tubule morphogenesis (1); nephron tubule formation (2); proximal tubule morphogenesis (1); mesonephric tubule morphogenesis (2)
Aspect: biological process
Evidence codes: IEA electronic annotation

Genes annotated directly (1):
- wt1 (WT1 transcription factor): acts upstream of or within, IEA

Further genes annotated to more specific terms (4):
hey1, irx1, kif26b, tcf21
